Organism: Homo sapiens
Source: Probes & Drugs

Targets (6):
- KDM4C (lysine demethylase 4C): biochemical pActivity 5.22
- HSP90AA1 (heat shock protein 90 alpha family class A member 1): biochemical pActivity 5.5
- APAF1 (apoptotic peptidase activating factor 1): biochemical pActivity 4.8
- TGR: biochemical pActivity 4.55
- PF3D7_1443900: biochemical pActivity 5.99
- APOBEC3G (apolipoprotein B mRNA editing enzyme catalytic subunit 3G): biochemical pActivity 5.34

Compound: ML096
